Gene set: synovial cell line
Species: Homo sapiens
Database: Harmonizome dataset TISSUES Text-mining Tissue Protein Expression Evidence Scores
Set type: tissue
Association: protein-tissue associations from automated text-mining of biomedical literature
Measurement: association by text-mining

Genes (40):
BST1, PSMD3, UGDH, MMP3, IL1B, MMP13, FSTL1, MMP1, ETV4, BST2, IL6, CDKN2B, CD44, SIRT1, VIL1, BCKDHA, IL32, TNF, ICAM1, CAPN2, S1PR1, IL4, CD58, NFATC1, BGN,
TBX1, IRF1, IL10, ITGAL, IL7R, PTGS2, IL17A, H2AX, ESR2, MET, CASP9, BCL2L1, CASP8, CCL2, FGF2
